IgG4-related disease
Danio rerio, Alliance of Genome Resources disease annotations

An autoimmune disease that is characterized by tumefactive lesions, a dense lymphoplasmacytic infiltrate rich in IgG4-positive plasma cells, storiform fibrosis, obliterative phlebitis, autoimmune pancreatitis, and sometimes elevated serum IgG4 levels affecting various organs.

Identifier: DOID:0080356
Parent terms: is a autoimmune disease
Evidence codes: IEA electronic annotation

Associated genes (1):
- lat (linker for activation of T cells): implicated via orthology, IEA based on Lat (Mmu)
